mmu-miR-125b-5p
Mus musculus, RegNetwork

Targets (745):
2610528J11Rik 6030458C11Rik a A330008L17Rik Abcc4 Abcc5 Abhd3 Abhd6 Abl2 Abtb1 Accsl Acer2 Acvr1c Adam11 Adcy6 Adgrb1 Agpat1 Ahcyl2 Ajuba Ak4 Akap17b Alpk3 Ankrd13b Ankrd29 Ankrd33b
Ankrd44 Ankrd50 Anpep Antxr2 Anxa11 Apc Apln Apmap Arap3 Arel1 Arhgef1 Arhgef18 Arid3a Arid3b Arrb1 Arrdc2 Asb13 Asic1 Asph Atg101 Atg4d Atp10d Atp13a3 Atp1b4 Atp5mc2
Atxn1l Atxn3 AU019823 B3galnt2 B3gnt8 Bag4 Bak1 Bap1 Barhl1 Baz2a BC003266 BC037034 Bcat2 Bcl2l13 Bclaf3 Bhmt2 Blzf1 Bmf Borcs6 Braf Brpf1 Brpf3 Brsk2 Bsn C77370
Camsap3 Casc3 Casp2 Cbx7 Ccbe1 Ccdc157 Ccdc169 Ccdc83 Ccnj Ccnjl Cd300lf Cd34 Cd3g Cdc37l1 Cdc40 Cdc42bpg Cdc42se1 Cdh22 Cdh5 Cdk16 Cdk19 Cdr2l Cdx2 Cecr2 Celf1
Celsr2 Cep85 Cer1 Cgn Cgref1 Chl1 Chmp4c Chtf8 Ciao2a Clasp1 Clasp2 Clic4 Cln6 Cnnm1 Cnnm4 Cnot1 Cnpy4 Cntnap1 Cops7b Cops8 Coro2a Cpeb3 Cpne2 Cpsf6 Crb2
Creb1 Creld1 Crtam Csde1 Csf3 Csnk1a1 Csnk2a1 Csrp1 Cyb561d1 Cyp24a1 Cyth1 Daam1 Dagla Dapp1 Dazap2 Dcaf10 Dcp1a Dctn1 Ddx19b Ddx42 Dennd4c Dgkg Dhx33 Dicer1 Diras1
Dis3l2 Dnajb5 Dnajc14 Dnal4 Dock3 Dpf2 Dpy19l1 Dram2 Dtx4 Dus1l Dusp11 Dusp6 Dusp7 Dvl1 Dync1li2 Dynlt3 E2f2 E2f3 Eaf1 Ebf4 Ebpl Ece1 Edem1 Efcab14 Eif1ad
Eif4ebp1 Eif4ebp3 Eif5a2 Elac2 Elavl1 Elovl1 Elovl6 Emid1 Enpep Entpd4 Epb41 Epha4 Ercc6 Esrra Esrrg Esyt1 Ets1 Etv3 Etv6 Eva1a Fam117a Fam131b Fam20b Fam234a Fam53c
Fam78a Fam78b Fap Fbxo27 Fbxo42 Fbxo45 Fbxw4 Fchsd1 Fkbp15 Fkbp5 Flot2 Fmn1 Fndc3b Foxk1 Foxq1 Foxs1 Frmd5 Fut1 Fuz Galnt12 Galnt14 Galnt5 Galnt7 Gbf1 Gbp7
Gcc1 Gcnt1 Gcnt2 Gdnf Gga2 Ggh Ggt7 Ghsr Gjc1 Glb1l2 Gls Golga5 Gopc Gpc6 Gprc5c Grb10 Greb1l Grhl1 Grina Grsf1 Gsn Gtpbp2 Gxylt1 Hapln1 Hck
Hdac3 Hdc Hddc3 Hes2 Hic2 Hif1an Hivep2 Hmgb3 Hnrnpul2 Homez Hoxb3 Hoxc6 Hs3st3a1 Htatsf1 Hycc2 Ier3ip1 Igf2 Igll1 Ikbkg Ikzf3 Ikzf4 Il15ra Il16 Il21r Il6ra
Il7r Ino80d Ints15 Ip6k1 Ipmk Irf1 Irf4 Ist1 Itga7 Itga8 Itga9 Itgav Jade2 Jmjd6 Jun Jund Kbtbd13 Kcna1 Kcnc2 Kcnc3 Kcnc4 Kcnh1 Kcnh3 Kcnip3 Kcnj12
Kcns3 Kctd21 Kdm4b Khnyn Kif1b Klc2 Klc4 Klf13 Klf16 Klhdc3 Klhdc8b Klhl24 Kmt5c Knop1 Kpna6 Krt28 Lactb Lbh Lclat1 Lcorl Lfng Lhfpl4 Lif Lifr Limd2
Limk1 Lin28a Lin28b Lmod1 Lnpep Loxl1 Lpp Lratd2 Lrfn2 Lrp4 Lrrc36 Lrrc8a Luzp1 Lypla2 M6pr Madd Mamdc2 Man1b1 Map2k7 Map3k1 Map3k10 Map3k11 Mapk12 Mapk14 Mapre2
Mark2 Masp1 Maz Mbnl3 Mcl1 Mdga1 Med15 Memo1 Mepce Mettl25b Mfhas1 Mfn1 Mgat4a Mgme1 Mid1 Mideas Miga1 Miip Miso1 Mknk2 Mlec Mlf2 Mmp11 Mobp Mphosph6
Mrps10 Msl1 Msrb3 Mtf1 Mtfp1 Mtfr1l Mtmr3 Mtus1 Myo18a Myo6 Myo9a Myt1 Nags Nbeal2 Ncan Nckap5l Nckipsd Ncor2 Ndufv3 Necab3 Nedd9 Nefm Nemp1 Neo1 Neu1
Nfib Nfkbib Ngfr Nhsl3 Niban2 Nin Ninl Nipal4 Npl Nptx1 Nr6a1 Nrbp2 Nrm Nt5dc1 Numa1 Numbl Nup210 Oaz2 Ogg1 Orc2 Osbpl9 Oscp1 Ovol1 Pafah1b1 Pan2
Papola Parp14 Parp16 Pbx1 Pcdh12 Pcgf6 Pclo Pcsk7 Pde1b Pde7a Peak1 Peli2 Phactr3 Phc2 Phf20 Phf23 Phf7 Phox2b Phyhip Pi4k2b Pip4k2b Pipox Pitpna Plagl1 Plagl2
Plb1 Plcb3 Plekha1 Plekha8 Plekhm3 Plk3 Plod3 Podxl Ppat Ppme1 Ppp1ca Ppp1r16a Ppp1r37 Ppp2r5c Ppp4r3a Ppp5c Ppt2 Ppwd1 Prdm1 Prdm2 Prkra Prrc1 Prtg Psmg3 Ptpn1
Ptpn18 Qrich1 Rab3c Rab3d Rab6b Rab8b Rabep2 Rabl6 Rac3 Rad54l2 Ralgps2 Ranbp17 Rapgefl1 Rasl10b Rassf3 Rbak Rbm20 Rbm22 Rbm24 Rbm38 Rbm7 Rc3h2 Ret Retreg2 Retreg3
Rffl Rfx5 Rfxank Rhebl1 Rhobtb2 Rhoq Rhot2 Rhov Ripor2 Rnf144a Rnf40 Rnf43 Rnf44 Rpgrip1l Rps6ka1 Rreb1 Rspry1 Rusc2 Rybp Sack1h Samd10 Sanbr Sash1 Sass6 Satb2
Sbno1 Scara5 Scarb1 Scn2b Scn4a Scn4b Scnn1a Scube1 Sebox Sec14l2 Sectm1b Sel1l Sema3f Sema4b Sema4c Sema4d Sema4f Sertad3 Setd1a Setd7 Sez6 Sgpl1 Sh3bp5l Sh3tc2 Shisa6
Shisal1 Shtn1 Sim1 Siral2 Sirt7 Slc16a6 Slc17a7 Slc24a2 Slc24a3 Slc25a15 Slc25a35 Slc25a53 Slc27a4 Slc29a3 Slc2a6 Slc33a2 Slc35a4 Slc38a9 Slc39a7 Slc39a8 Slc39a9 Slc46a3 Slc4a10 Slc4a4 Slc67a2
Slc68a1 Slc6a17 Slc6a19os Slc7a1 Slc7a6 Slco2a1 Slco2b1 Slfn5 Slitrk6 Smarcd2 Smcr8 Smg1 Smo Smurf1 Snx18 Snx27 Sorcs2 Sort1 Sox11 Sox30 Spaca9 Speg Spns3 Sptb Srebf2
Srf Srrm3 Sstr3 St6gal1 St6galnac6 St8sia4 Stard13 Stard7 Stat3 Stc1 Stim1 Stoml1 Strada Sult4a1 Sun1 Susd6 Suv39h1 Syn2 Synj2 Syvn1 Szrd1 Tada3 Taf5l Taf9b Taz
Tbc1d1 Tbc1d4 Tbx4 Tceanc2 Tdg Tead4 Tef Tent5c Tet2 Tgoln1 Thop1 Tjap1 Tlcd5 Tle3 Tlk2 Tmed9 Tmem116 Tmem120b Tmem132e Tmem151a Tmem161b Tmem168 Tmem198 Tmem201 Tmem219
Tmem229b Tmem25 Tmem72 Tmprss13 Tmtc2 Tnf Tnfaip3 Tnfsf4 Tor2a Traf6 Trappc10 Trappc6b Treml1 Treml6 Triap1 Trib2 Tril Trim11 Trim46 Trim71 Trp53inp1 Trp53rkb Trps1 Tsen54 Tsga10
Tspan12 Tssk4 Ttc7 Tut7 Txnrd1 Uba7 Ube2g1 Ube2j1 Ube2l3 Ube2r2 Ube2u Ube2v1 Ube2w Ubn1 Ubr7 Ubtd1 Ubxn10 Ulk3 Unc5c Uqcrfs1 Usf1 Usp12 Usp2 Usp37 Usp38
Usp45 Usp46 Uvrag Vdr Vmac Vps37b Vps37c Vsir Vtcn1 Vwa1 Vwc2 Wars1 Wdr1 Wipf2 Wiz Wnt7a Xkr7 Xpo7 Yes1 Yod1 Ypel2 Zbtb34 Zbtb37 Zbtb7a Zbtb9
Zdhhc7 Zdhhc9 Zer1 Zfhx2 Zfp148 Zfp281 Zfp385a Zfp518a Zfp523 Zfp687 Zfp691 Zfp704 Zfp827 Zfyve1 Zfyve27 Znrf1 Znrf3 Zswim4 Zswim5 Zswim6
